Organism: Homo sapiens
Source: Enrichr library Rummagene transcription factors
Set type: gene sets mined from supplementary tables of open-access papers
Resource: https://rummagene.com/

Genes (54):
ADAMTS2, BPHL, BTNL9, CANX, COL23A1, DUSP22, EXOC2, FAM50B, FLT4, FOXF2, FOXQ1, GFPT2, GMCL1, GMCL2, GRM6, HUS1B, IRF4, LTC4S, MAML1, MAPK9, MGAT1, MGAT4B, MRNIP, MYLK4, N4BP3,
NQO2, OR2V2, OR2Y1, OR4F16, OR4F21, OR4F29, OR4F3, PHYKPL, PRP4K, PSMG4, PXDC1, RASGEF1C, RNF130, RUFY1, SCGB3A1, SERPINB1, SERPINB6, SERPINB9, SLC22A23, TBC1D9B, TRIM41, TRIM52, TRIM7, TUBB2A, TUBB2B,
ZFP2, ZFP62, ZNF354A, ZNF454

Set: PMC7825356-8844261.f3.docx-13-PROP1 PROP1
Study: PMC7825356
